Organism: Homo sapiens
Source: Harmonizome dataset DisGeNET Gene-Phenotype Associations
Set type: phenotype
Association: gene-phenotype associations curated from genetic association studies
Measurement: genetic association by data aggregation from genome-wide association and other genetic association studies

Genes (28):
PRL, NR1I2, MTHFR, LEP, MAPK3, FSHB, CEBPA, PAPPA, DHFR, ADIPOR2, ADIPOR1, ESR1, LHB, TP53, LIF, SMO, LEPR, MAPK1, AR, CYP19A1, CCN2, CEBPB, CYP17A1, BMAL1, NR2F2,
NR5A2, ESR2, CACNA2D2

Gene set: Sterility, Postpartum
Link: https://www.disgenet.org/browser/0/1/0/C0038279
